Organism: Saccharomyces cerevisiae S288C
Source: Gene Ontology annotations
Aspect: molecular function
Evidence codes: IEA electronic annotation; RCA reviewed computational analysis

Genes annotated directly (1):
- IFA38 (ketoreductase): enables, IEA; RCA (part of very long-chain fatty acid biosynthetic process; occurs in cytosol; has input hydron; has input 3-oxo-fatty acyl-CoA; has input NADPH(4-))

GO term: acetoacetyl-CoA reductase activity
Catalysis of the reaction: (R)-3-hydroxyacyl-CoA + NADP+ = 3-oxoacyl-CoA + NADPH + H+.
Identifier: GO:0018454
Parent terms: is a oxidoreductase activity, acting on the CH-OH group of donors, NAD or NADP as acceptor
